Organism: Mus musculus
Source: Alliance of Genome Resources disease annotations
Evidence codes: IEA electronic annotation

Associated genes (1):
- Foxn1 (forkhead box N1): implicated via orthology, IEA based on Foxn1 (Rno)

Further genes annotated to more specific terms (2):
Aqp4 Dnmt3b

Disease: thymus gland disease
disease of thymus gland
Identifier: DOID:533
Synonyms: disease of thymus gland; thymus gland disorder
Parent terms: is a endocrine system disease; is a lymphatic system disease
Child terms with annotated genes: Thymus Neoplasms (2)
